Gene set: IRS-mediated signalling
Species: Homo sapiens
Database: Harmonizome dataset Reactome Pathways 2024
Link: https://reactome.org/PathwayBrowser/#/R-HSA-112399
Set type: pathway
Association: protein-pathway associations from curated pathways
Measurement: association by literature curation

Genes (48):
KRAS, FGF8, PIK3R2, FGF1, HRAS, FGF5, TLR9, FGFR3, FGFR2, GAB2, GAB1, IRS1, PDE3B, KLB, FGFR4, FGF18, PIK3CA, FGF2, FGF22, TRIB3, FGF10, FGF9, KL, PIK3R4, FGF17,
FGF4, THEM4, IRS2, PIK3R1, FGF23, PIK3C3, FGF7, FGF16, PIK3CB, FLT3, FGF3, NRAS, FGF19, SOS1, AKT2, FGF20, FGFR1, GRB2, FGF6, PTPN11, FRS2, FLT3LG, PDPK1
